Organism: Homo sapiens
Source: Harmonizome dataset GeneRIF Biological Term Annotations
Set type: biological term
Association: gene-biological term associations from literature-supported statements describing functions of genes
Measurement: association by literature curation

Genes (36):
NRG1, AURKA, ADRB2, NTRK2, SOX4, FGFR3, BIRC3, ANXA1, BIRC5, VEGFB, BDNF, POU5F1, CD274, CD276, PRRC2C, DROSHA, TGFB1, SFTPD, KDM1A, DICER1, UGT1A, MKI67, TRPV1, XPO5, CHRNA7,
ADRB3, P2RX2, LYVE1, TP53, BIRC2, ADRB1, AR, CHRM3, CDH1, CHRM2, KDM4A

Set: urothelium
